GOCC_MITOCHONDRIA_ASSOCIATED_ENDOPLASMIC_RETICULUM_MEMBRANE_CONTACT_SITE
Homo sapiens, MSigDB 2026.2.Hs, GO cellular component

mitochondria-associated endoplasmic reticulum membrane contact site

Exact source: GO:0044233

Members (28):
- ACSL4 (acyl-CoA synthetase long chain family member 4)
- AHCYL1 (adenosylhomocysteinase like 1)
- ATAD3A (ATPase family AAA domain containing 3A)
- ATG14 (autophagy related 14)
- ATG5 (autophagy related 5)
- BCAP31 (B cell receptor associated protein 31)
- BCL2L10 (BCL2 like 10)
- CANX (calnexin)
- CLCC1 (chloride channel CLIC like 1)
- EIF2AK3 (eukaryotic translation initiation factor 2 alpha kinase 3)
- FATE1 (fetal and adult testis expressed 1)
- MBOAT7 (membrane bound acylglycerophosphatidylinositol O-acyltransferase MBOAT7)
- PDZD8 (PDZ domain containing 8)
- PKD1 (polycystin 1, transient receptor potential channel interacting)
- PSEN1 (presenilin 1)
- PSEN2 (presenilin 2)
- RAB32 (RAB32, member RAS oncogene family)
- RAB38 (RAB38, member RAS oncogene family)
- SELENON (selenoprotein N)
- SERAC1 (serine active site containing 1)
- STX17 (syntaxin 17)
- TMEM41B (transmembrane protein 41B)
- TMX1 (thioredoxin related transmembrane protein 1)
- TMX2 (thioredoxin related transmembrane protein 2)
- TOMM20 (translocase of outer mitochondrial membrane 20)
- TOMM40 (translocase of outer mitochondrial membrane 40)
- VPS13A (vacuolar protein sorting 13 homolog A)
- ZFYVE1 (zinc finger FYVE-type containing 1)
